Organism: Homo sapiens
Source: miEAA, GO Annotations indirect mature

microRNAs (104):
- hsa-miR-6793-3p
- hsa-miR-519d-3p
- hsa-miR-520d-3p
- hsa-miR-6516-5p
- hsa-miR-512-3p
- hsa-miR-3650
- hsa-miR-6791-3p
- hsa-miR-4731-5p
- hsa-miR-5580-3p
- hsa-miR-4797-5p
- hsa-miR-6744-3p
- hsa-miR-6499-3p
- hsa-miR-4793-3p
- hsa-miR-186-3p
- hsa-miR-8073
- hsa-miR-6892-3p
- hsa-miR-223-5p
- hsa-miR-362-3p
- hsa-miR-6747-3p
- hsa-miR-150-5p
- hsa-miR-144-3p
- hsa-miR-2116-3p
- hsa-miR-526b-3p
- hsa-miR-6867-5p
- hsa-miR-520g-3p
- hsa-miR-6504-3p
- hsa-miR-302d-3p
- hsa-miR-302e
- hsa-miR-302a-3p
- hsa-miR-6829-3p
- hsa-miR-4757-5p
- hsa-miR-4257
- hsa-miR-377-5p
- hsa-miR-532-3p
- hsa-miR-520b-3p
- hsa-miR-6512-3p
- hsa-miR-5589-5p
- hsa-miR-6813-3p
- hsa-miR-500b-3p
- hsa-miR-17-5p
- hsa-miR-3679-3p
- hsa-miR-576-3p
- hsa-miR-3672
- hsa-miR-106b-5p
- hsa-miR-106a-5p
- hsa-miR-26a-5p
- hsa-miR-5003-3p
- hsa-miR-6801-3p
- hsa-miR-660-3p
- hsa-miR-6818-5p
- hsa-miR-520h
- hsa-miR-190a-3p
- hsa-miR-520c-3p
- hsa-miR-6752-3p
- hsa-miR-6807-5p
- hsa-miR-93-5p
- hsa-miR-372-3p
- hsa-miR-6736-3p
- hsa-miR-1304-3p
- hsa-miR-6810-3p
- hsa-miR-520e-3p
- hsa-miR-455-3p
- hsa-miR-6787-3p
- hsa-miR-6878-3p
- hsa-miR-5586-3p
- hsa-miR-759
- hsa-miR-6890-3p
- hsa-miR-508-5p
- hsa-miR-619-5p
- hsa-miR-4252
- hsa-miR-6086
- hsa-miR-212-5p
- hsa-miR-6864-3p
- hsa-miR-766-3p
- hsa-miR-873-3p
- hsa-miR-302b-3p
- hsa-miR-6778-3p
- hsa-miR-4713-5p
- hsa-miR-196a-3p
- hsa-miR-20b-5p
- hsa-miR-520a-3p
- hsa-miR-574-5p
- hsa-miR-4695-3p
- hsa-miR-98-5p
- hsa-miR-6506-5p
- hsa-miR-4772-3p
- hsa-miR-221-5p
- hsa-miR-329-3p
- hsa-miR-147a
- hsa-miR-6720-5p
- hsa-miR-373-3p
- hsa-miR-7703
- hsa-miR-302c-3p
- hsa-miR-5089-5p
- hsa-miR-5011-5p
- hsa-miR-5683
- hsa-miR-8068
- hsa-miR-3689d
- hsa-miR-5010-3p
- hsa-miR-6836-3p
- hsa-miR-4705
- hsa-miR-6849-3p
- hsa-miR-3128
- hsa-miR-20a-5p

microRNA set: sarcomerogenesis (GO:0048769)
